Organism: Homo sapiens
Source: Enrichr library PFOCR Pathways 2023
Set type: genes read from a pathway figure of a published paper
Resource: https://pfocr.wikipathways.org/

Genes (9):
AKR1B10, AKR1B8, FASN, MAL, MTOR, MYC, SLC1A5, SLC38A5, TIGAR

Gene set: PMC3430731 F1
Study: PMC3430731
